GO term: lipid storage
Species: Arabidopsis thaliana
Database: Gene Ontology annotations
Description: The accumulation and maintenance in cells or tissues of lipids, compounds soluble in organic solvents but insoluble or sparingly soluble in aqueous solvents. Lipid reserves can be accumulated during early developmental stages for mobilization and utilization at later stages of development.
Identifier: GO:0019915
Synonyms: lipid retention; retention of lipids; sequestration of lipids; storage of lipids
Parent terms: is a nutrient storage
Child terms with annotated genes: lipid droplet formation (8)
Aspect: biological process
Evidence codes: IBA biological aspect of ancestor; IDA direct assay; IEA electronic annotation; IMP mutant phenotype

Genes annotated directly (15):
- AT3G05500 (Rubber elongation factor protein (REF)): acts upstream of or within, IDA PMID:23821652 | involved in, IBA
- GPAT9 (glycerol-3-phosphate acyltransferase 9): involved in, IMP PMID:27325892
- AT5G16460 (Putative adipose-regulatory protein (Seipin)): involved in, IEA; IBA
- DSEL (alpha/beta-Hydrolases superfamily protein): acts upstream of or within, IMP PMID:21477884 | involved in, IBA
- COAD (4-phosphopantetheine adenylyltransferase): acts upstream of or within, IMP PMID:18621975
- OLEO2 (oleosin 2): acts upstream of or within, IMP PMID:16877495
- AT1G05510 (naphthalene 1,2-dioxygenase subunit alpha (DUF1264)): acts upstream of or within, IMP PMID:24406791 | involved in, IBA
- AT1G29760 (Putative adipose-regulatory protein (Seipin)): involved in, IEA; IBA
- AT3G11620 (alpha/beta-Hydrolases superfamily protein): involved in, IEA
- AT2G34380 (Putative adipose-regulatory protein (Seipin)): involved in, IEA; IBA
- AT2G47780 (Rubber elongation factor protein (REF)): involved in, IBA
- OLEO1 (oleosin 1): acts upstream of or within, IMP PMID:16877495
- AT1G67360 (Rubber elongation factor protein (REF)): involved in, IBA
- AT2G31985 (lipoprotein (DUF1264)): involved in, IBA
- PPa1 (pyrophosphorylase 1): acts upstream of or within, IMP PMID:22566496

Further genes annotated to more specific terms (5):
AT4G26770, AT5G16550, CDS1, CDS2, LPAT2
